Relations of Homo sapiens MAP3K11 in MSigDB transcription factor motif sets, through Pathway Commons

MAP3K11 has its expression controlled by CBFA2T2; CBFA2T3; CREB1; ELF1; ELK1; ETS2; ETV7; HNF1A; HNF4A; IRF1; IRF2; IRF8; LEF1; MAZ; NR2F2; NRF1; PAX4; PITX2; PPARA; RELA; RUNX1; SP1; SREBF1; STAT1; STAT2.
MAP3K11 has its expression controlled by TFAP2A; TFAP2C.